GO term: 3-hydroxyisobutyrate dehydrogenase activity
Species: Macaca mulatta
Database: Gene Ontology annotations
Description: Catalysis of the reaction: 3-hydroxy-2-methylpropanoate + NAD+ = 2-methyl-3-oxopropanoate + NADH + H+.
Identifier: GO:0008442
Parent terms: is a oxidoreductase activity, acting on the CH-OH group of donors, NAD or NADP as acceptor
Aspect: molecular function
Evidence codes: IBA biological aspect of ancestor; IEA electronic annotation

Genes annotated directly (1):
- HIBADH (3-hydroxyisobutyrate dehydrogenase): enables, IEA; IBA
